microRNA set: NONHSAG015511
Species: Homo sapiens
Database: miEAA, NPInter mature

microRNAs (22):
hsa-miR-519d-3p, hsa-miR-526b-3p, hsa-miR-374b-3p, hsa-miR-410-3p, hsa-miR-182-3p, hsa-miR-369-3p, hsa-miR-93-3p, hsa-miR-1197, hsa-miR-20b-3p, hsa-miR-4500, hsa-miR-6835-3p, hsa-miR-96-5p, hsa-miR-494-3p, hsa-miR-216a-3p, hsa-miR-196b-3p, hsa-miR-330-3p, hsa-miR-106b-3p, hsa-miR-1271-3p, hsa-miR-409-5p, hsa-miR-376c-3p, hsa-miR-106a-3p, hsa-miR-374a-3p
